Organism: Drosophila melanogaster
Source: Alliance of Genome Resources disease annotations
Evidence codes: IEA electronic annotation

Associated genes (1):
- Mhc (Myosin heavy chain): implicated, CEA (P{UAS-Mhc.e.R1844W}unspecified) PMID:33234710; CEA (Mhc<10>|P{Mhc<+>24.1}unspecified) PMID:39485824; CEA (Mhc<1>|P{Mhc.R1845W}unspecified) PMID:39485824; 6 more | implicated via orthology, IEA based on MYH7 (Hsa)

Disease: autosomal dominant hyaline body myopathy
A hyaline body myopathy that has material basis in heterozygous mutation in MYH7 on 14q11.2.
Identifier: DOID:0111269
Synonyms: autosomal dominant myosin storage congenital myopathy 7A; CMYO7A; CMYP7A; congenital myopathy 7A; MSMA; myopathy with lysis of type I myofibrils
Parent terms: is a autosomal dominant disease; is a scapuloperoneal myopathy; is a hyaline body myopathy
